# KLF16 (KLF transcription factor 16) (part 4 of 4)

Organism: Homo sapiens
Source: GTRD 20.06
Method: at least one ChIP-seq meta-cluster of the factor in the promoter, -1000 to +100 bp from the transcription start site

Bound genes, continued:
SNRPD1, AC012366.1, MARCHF7, C9orf163, CENPP, SLC43A2, FBXL2, TRIB1, RBM15, ENSG00000270344, LOC100652758, SLC16A6, SNORD104, SLC38A12, SLC35A5, MBTD1, PROSER3, RPS4X, VPS33B-DT, ENSG00000260213, CTH, MIR5695, ENSG00000275674, PLA2G6, MAG,
ENSG00000247844, ENSG00000249406, TXNDC16, ENSG00000238164, CREBZF, MELTF-AS1, CHTF8, RNU7-1, AL627171.1, CHD4, ENSG00000259685, OGT, SF3B4, ERRFI1, NPC1, GRM4, RFC3, ENSG00000267314, ZNF174, ZNF669, GOLGB1, TTC5, FIRRM, POLM, RPL21,
ENSG00000202360, RHBDD3, ENSG00000279446, NARF, HPRT1, UBA52, ID3, GPT2, TNS2, CDCA3, HOOK3, NT5DC1, DLG4, DUS2, HSD17B8, ENSG00000251357, BCYRN1, ZNF530, NAA30, AC004233.1, DCAF11, ENSG00000213888, RAB3D, UHMK1, ERCC6L2-AS1,
NSMCE2, MAP3K6, C1orf21, SOD1, TNRC6C-AS1, MTFR1, CABP1, PCM1, LARP1B, GATC, POU6F2, EFNA1, HARS2, AC245014.3, ESPL1, MRTFA, UCA1, TMEM69, CDK13, LNP1, THRB, RFT1, RPL34, LINC01679, NR2F1,
MBLAC2, NKAIN4, ENSG00000281010, RP9P, DCPH1, EFCAB10, ACAD8, RPL13A, AC107294.1, ELF3, FNBP1L, ADAR, LUZP1, AMER3, SHOC1, F8, CALR3, FGFR3P6, RN7SL443P, CDK11B, DCDC1, DGAT2, ATOSA, UBE2H, ST20-MTHFS,
TPRKB, MGAT5, REXO1, TRAF3IP2-AS1, BTG3, EIF3D, TYW3, WNT2B, PLEC, VSIG1, LPCAT3, BTBD18, CNIH2, TMEM203, FYN, AAR2, RBM39, STK35, RNU6-2, ERMAP, CPS1, AC004908.2, SDSL, TMEM45A, RNU6ATAC,
AC010333.3, CDC42BPA, ENSG00000226864, PNP, MAP1LC3B, ANKRD65, ENSG00000236008, METTL21A, MAPKAPK3, AL023803.3, MTIF2, PIGQ, ENSG00000215154, ENSG00000283142, LAPTM4B, CHORDC1, ACP2, ENSG00000249540, CCDC91, ENSG00000260537, SHTN1, ENSG00000279422, SLC39A4, TIGAR, CPQ,
MAST1, SLC25A40, APPBP2, RMI1, PAF1, SNAPC4, ZBED11, CLUL1, TTC36-AS1, ENSG00000249590, THOP1, PER1, ZNF763, LIN28B-AS1, HEXA-AS1, TRMT1, RANBP1, IFI6, BAHCC1, ENSG00000257808, RANBP3-DT, AP1M1, H4C16, ADCY10, FAM107B,
ENSG00000267084, SLC75A1, MANCR, RAB9A, CEBPG, GCC2-AS1, ENSG00000100101, ENSG00000279306, RAB11FIP5, C22orf46P, MRPS14, INIP, CFAP96, AC100830.2, TIMP3, TMCC2, RRS1, STAT3, LRRN3, ENSG00000260274, CADPS, DLX6, NUDCD2, DLC1, MARCHF3,
CEBPB-AS1, MGRN1, OGFRL1, SMPD4, VAX2, ENSG00000230185, FXYD5, AP4E1, KIF2A, MED13L, SLC25A12, HARS1, ZNF682, OAZ1, ADGRG7, ZGRF1, ENSG00000255533, TMEM116, GFI1B, EEFSEC, BX284668.6, RDH10-AS1, TSPYL2, ENSG00000232202, PPA2,
KBTBD7, SNORA17A, ASCC1, LGR6, LINC01990, ENSG00000196826, RTKN2, SAR1B, SECISBP2L, RAPGEF1, NKTR, PABPC1L, SUPT3H, ARHGEF18, H2AC17, RNF114, SNRNP200, TAOK3, TCERG1, EXO5, VAC14, AL158835.2, WEE1, AL445490.1, EPIC1,
COX11, ECE2, AC082651.4, GOLIM4, ENSG00000230138, ZNF252P, CCND3, RAD18, YPEL4, LCN10, LYAR, TMEM11-DT, DENND6B, EIF2B5, LINC02739, CRYZL2P-SEC16B, DEAF1, LINC01126, CNTNAP5-DT, KPNB1-DT, CACNB1, PCCA, PRTG, SIAE, BCL2L1,
PRLR, ZNF589, METTL18, TRDMT1, AIFM2, ZNF446, NORAD, ENSG00000264300, AHNAK, FBXO45, S100A2, LINC01730, LINC02259, PGF, USP34-DT, LOH12CR2, SLC16A9, COL1A1, ZNF296, ZBTB40, ENSG00000225650, XPO1, KLHL32, ENSG00000248092, DRAM1,
MICAL3, SLC6A8, PRUNE2, WDR4, SLC38A2, SGK3, ZFP62, ZNF335, PTP4A1, CASP8AP2, IRF2, CPEB1, PPP1R9B, AL020997.2, EZR, AC005332.4, DDX31, SLC25A13, BMP4, NBPF1, CHILL1, ENSG00000257433, SLC7A6, ENSG00000230955, BORCS8,
CCDC57, ACSM3, SPTBN1, USE1, R3HDM4, GATAD1, LINC00910, WWOX, BICDL1, APTX, VIP, RDM1P5, ENSG00000258591, MRPS33, MRPS11, DGKQ, LOC124904154, ALDOC, CLTC, ST3GAL2, NMU, CACYBP, SMNDC1, SUPT4H1, PIK3CA,
RTF2, PRH1, DLX2-DT, MAP3K13, CDK2AP2, GRINA, AP5Z1, ESD, MAPK14, ENSG00000267475, AC112721.2, LINC02236, CD99, ENSG00000120709, MAPRE2, PCED1B, LINC02843, OXSM, NDUFA11, CTBP1-DT, ENSG00000251537, PPIL6, KRTAP5-AS1, MED14, WASF1,
NCOA4, TKT, CUL5, KNTC1, BMS1P4-AGAP5, TIGD5, STIM1, WSB2, CYLD, POFUT2, MTFR1L, AL121985.1, IDI1, ATP5F1C, FBN3, CLGN, GIPR, PRDM4, CEP131, CLDN14, XPNPEP3, TPM4, GOLGA7B, NHP2, EIF4A1,
POLDIP2, CFAP251, MRPS35, RASGRP2, PNKD, ZDHHC14, CYP4V2, RASD1, RAB32, ARHGAP42-AS1, RNY3P11, KCNT1, RBIS, ACOX2, CYTH4, ENSG00000273179, AC005696.1, VANGL2, TMX1, BRIP1, COX16, ARFGAP1, ANO8, ENSG00000229922, SVIL,
MKKS, ZBED5-AS1, SETD4, LY6S-AS1, SPATA20, UAP1, APOOL, ZNF354B, ASPHD1, XPO6, GANC, GSPT2, HS3ST3B1, ZNF516-AS1, MYO1D, CENPH, ZNF606, FKBP5, COX5A, CRAT, LOC101928450, BCKDHB, SDK1, C1QL1, RFFL,
RAB11FIP1, PXN-AS1, KIAA1958, PDXDC1, CARF, RAB1A, CTU2, SLC30A9, ENSG00000236307, SNRPA, ARVCF, CWF19L2, MAML3, AC040904.1, ARHGEF3, ENSG00000261439, ZNF652-AS1, PATL1-DT, ZNG1E, SDHAP2, PLXNB1, TDP1, PDE6D, PKD1L2, ABCA17P,
MAB21L4, POLR1C, FAM47E, G6PC3, HUWE1, LINC03100, INTS14, KCNRG, DECR2, PDPR, AL160291.1, HACD3, LINC02166, PLEKHA3, CAMKK1, NCOR2, EEF1G, EIF4A3, PEX11A, SPG21, RNVU1-19, TMEM140, ENSG00000235021, AL035427.1, ANKS1A,
ADM, GGA3, FASTK, SNAPC5, ENSG00000238287, MATK, MCAT, ZNF513, ENSG00000244167, PCDHB13, CHPT1, COA7, BIRC5, CCDC92B, GHRHR, VEGFA, SCAT1, RPLP0P2, TMED1, TTC9C, HECTD3, ENSG00000204709, UBIAD1, ZCCHC18, SMPD4BP,
DACT3-AS1, ZDHHC20, TECPR2, GDF5, NBPF19, FNTB, LRRC46, RERE, TOB1-AS1, WWC2, CPSF6, NOP2, ZNF181, KIF20B, TMEM230, DDX39A, LINC01465, ADAM28, ENSG00000272677, DNAJC19, KIRREL3, ATRN, STK10, COMMD5, VPS26BP1,
HDDC2, LRATD2, AC025437.4, ABCA3, NDRG1, CENPC, ENSG00000258186, AC245052.1, LINC02288, TAF10, SLC25A27, ENSG00000270299, ENSG00000255513, UBXN1, LINC03065, LINC01664, DIDO1, DNAJB2, AC010271.2, SOCS2-AS1, B4GALT6, ALG12, ENSG00000259171, GPAA1, RPL41,
UNKL-AS1, GEMIN4, CUL3, SH3D19, LGR5, ENSG00000266302, CERS4, ENSG00000227907, FZD2, LIMK2, H3P3, AC073283.2, ENSG00000225806, KLC1, FZD1, TMEM128, ENSG00000214646, PIGA, PIK3R2, LDAF1, AC025271.3, FGF8, ENSG00000256825, KANK2, FABP5P5,
DNAJC13, PFKFB3-AS1, PRKD1, UBE2N, AL691403.2, TLE2, ZNF225-AS1, ASL, CMC1, SLC2A4RG, SFRP5, DBF4, P2RX6, SLC48A1, CNN2, CSF1, RPL6P25, ZNF594, HK2-DT, RNF216P1, CTDSP1, EIF1, HSD17B1-AS1, VCF1, PGBD1,
ENSG00000180385, RNASEH2A, AC008667.4, CAGE1, SNX10, ENSG00000259474, USO1, HSPD1, ZC3H11A, HNRNPAB, AC104534.1, NFRKB, R3HDM2, MRPS10, CXXC4-AS1, DENND4C, ELAPOR1, BRCA1, ATAD3A, WNK4, AL450267.1, LRP12, SNX30, Z93930.3, AC092944.1,
ZSCAN16-AS1, RANBP3, C19orf67, ZNF624, ALDH1B1, DEK, ENSG00000258881, FILIP1L, SNAP25-AS1, ETNK1-DT, ENSG00000259699, PARP9, NOMO1, SOCS2, DLGAP1-AS6, AC009560.1, AL162231.2, RPA2, ENSG00000270761, PELI3, BRWD3, FBXO21, BCL7B, ANKRD12, TNFRSF19,
ENSG00000273189, PITPNM1, DPY19L1, VWA7, GPR19, PRELID3A, STON2, ENSG00000226840, KIAA1191, ISL2, ENSG00000225760, DNAJC21, ENSG00000271119, GGNBP2, RPS19, TM4SF19-AS1, LINC00229, RTN3, HEATR5A-DT, PYM1, RCC2, SRRT, FLVCR1-DT, LCN8, TUBA3FP,
SCAND3-AS1, TFR2, HEMK1, CASP6, C1orf52, ATP1B3, EIF2AK4, PPP1R13L, SFSWAP, FASTKD4, ENSG00000271991, ZNF768, YME1L1, ATL2, NUDCD1, SAMD14, BUB1B, ACSF3, TRAFD1, ENSG00000279140, SNAP47, TNKS2, H6PD, PRPF31, SLC9A3-OT1,
NDUFB3, ZBTB8B, OAZ3, TRPC7, SYNM, TSC22D2, EIF3G, AC008438.2, JPT1, KLHL17, TMEM68, ZNF609, H2BC14, ENSG00000272663, SCTR-AS1, PPP1R10, AJUBA, RXRB, RSRC2, ENSG00000275395, RPL15, RHOT1, ZNF780A, CRELD1, SLC18B1,
LOC124903629, APLP2, ARFRP1, U2AF2, RIPOR1, RPS15AP29, CSAD, SLC25A33, HMOX2, ABCA4, RPN1, HERC3, MARCHF6, SLBP, LUCAT1, AL450468.2, TSSC4, RBM45, ATG12, MOSPD3, POP1, SPATA24, ENSG00000253133, NUP133, PCSK9,
ICAM1, SLC35D4, HERPUD2-AS1, RPS3, VPS52, ARID1B, LDLRAP1, NCKAP5L, SLC36A4, AL691482.3, LASP1, ENSG00000233975, ENSG00000169093, TTBK2, LINC01558, ZDHHC12, SMIM15, SLC25A23, SCAND1, PDLIM7, DCBLD2, AIRIM, PCCB, VIL1, PPM1N,
BABAM1, MAGEB2, CPED1, RNF141, ELAVL2, RPP14, SHPK, INO80C, NDUFS1, CENPK, MRPL40, PPCDC, STX3, DNAAF4, TP53BP1, NHLRC4, PRKAA1, EMC3, AC105137.2, WEE2-AS1, GIPC2, ENSG00000254893, FCER2, CGB7, ARHGEF17-AS1,
MFF, RNA5SP283, PSMG2, TTC21B, MRO, STXBP4, LRCH3, PPOX, ENSG00000229666, NSUN2, ENSG00000269749, LINC01101, INTS11, SDHC, NRARP, IGLV11-55, SCMH1, IGHMBP2, RSF1, CEBPA-DT, AL023806.1, LAD1, ENSG00000228432, RBPMS, NSMF,
MAP2K1, EEA1, ZNF143-AS1, LZTS2, PTP4A2, MAN2A2, RAB3IL1, GFRA2, PIP4K2B, SYT7, ZPR1, CFL2, CDIPTOSP, SNAPC3, ENSG00000148362, TMEM243, HMGB1, CDK5, POLR2D, PCNT, ENSG00000228288, DNAJC12, RAD51C, ENSG00000237854, AL031600.2,
WDR83, SPAG16, HP, ITGA7, AC064836.3, PNISR, MIR3178, SSNA1, AL583722.2, AC098850.2, RNU2-17P, NOP16, LYSET, RHOBTB2, IRAG1-AS1, ENSG00000234494, CEMP1, AC105206.1, BTG1, WDR90, FBXO43, SMARCC2, VKORC1L1, SLC7A5, RBM33-DT,
WDCP, TBX6, DAXX, MYOM1, RPS21, ENSG00000268173, VGLL4, RANGRF, RWDD4, PPHLN1, AC093503.1, AC091564.6, PTTG1, TDP2, ENSG00000226239, MIR4795, HEATR5A, PDXK, PGBD5, PPM1G, H2BC21, NADK, PLXDC1, ARB2A, ILF3,
ASH2L, PRDM6, ACIN1, FBXL5, RHOB, DMWD, MCTS1, USP37, DGUOK-AS1, RNF150, NKIRAS2, ENSG00000281501, AC135178.4, MRPL22, TMEM108, DOCK7-DT, CAPZB, TSC22D1, MYBPC1, TBC1D1, CTSD, NBPF9, ZNF346, BCL9L, PIERCE2,
TPD52L1, RPLP1, FBXO34-AS1, PARP6, ZNF827, HMGXB3, WDR38, C6orf52, AC009126.1, NEK9, GFI1, HELLS, GLRX5, ANKRD13B, CBX4, SEC31B, MRPL53, ZKSCAN4, EPB41L2, MST1, CNNM4, NXT2, LGALS3BP, ZDHHC8BP, KCNJ10,
HEXIM1, CCND1, STX12, ANAPC11, HPS5, PRSS48, ST8SIA6, GIPC1, UBR7, ENSG00000273004, CALR, ABI1, AL133551.1, AP3M2, OR1AB1P, YJU2B, LRRCC1, RCAN1, ENSG00000267110, THUMPD2, VAMP2, SLC24A1, FAAP24, TIMCC, ZCRB1,
SERPINA10, POLR3F, CCNL1, PKD1, MKNK1, ENSG00000226212, PSMD3, PSPC1, USP32, MBD3, SPINK4, DEPP1, FBXL12, MAN1A1, PTK7, HYAL2, VILL, SNRPB, VESTAR, DNAJC16, MRPS28, TMEM45B, COL9A2, RNU5A-1, CDC37L1,
ASH1L, PAFAH1B3, CDCA8, ZNF571, AC013726.1, STX18-AS1, TCF19, IGHA1, HEXB, CCDC18, RPS14, GORASP2, ELAVL1, LRRC8C, PPP1R37, ENSG00000227589, CNOT7, FLJ33534, ENSG00000272721, PWWP2B, CCNJ, SRPK2, IMMT, FAM222A-AS1, DHX40,
TSLIG1, RCOR3, AC244035.2, PORCN, BCL7C, AC110285.6, PKIG, ANKAR, FSD1, GCA, ZNHIT2, RSRP1, IL18RAP, ALKBH4, SLC12A4, FBXO22, NEMP2-DT, SOWAHC, ARHGEF2, RPL18, APEH, CELSR3, RUNX1T1, NME1-NME2, GP6,
ENSG00000262660, TIMM23, NT5C, RPE, BRD9, RGR, RPL27A, LINC01132, FRYL, ENSG00000260624, INAVA, RPS20, MRPL51, SOST, CCT6P3, RGS10, DHPS, CIZ1, ZC3H12A, CD302, AKAP11, CENPU, NFATC4, RHOG, AC025165.5,
UBE2G2, RMND1, GTF3C1, MINK1, EMP3, DHX8, AC139149.1, ATXN1L, HECA, LINC01909, ARRDC3, FANCB, PWWP2A, CNDP2, LINC01115, IGLV1-51, FRMD6-AS1, ARHGEF17, INTS10, GUK1, LRRC23, CELA2A, PAQR9-AS1, SNORD13, ENSG00000230641,
DYNLT2, SLC18A2-AS1, L2HGDH, CARHSP1-DT, ZNF793-AS1, TESK2, RAB3IP-DT, AVPI1, ENSG00000274605, ZNF575, MAP4K5, DCAF4, RPUSD2, ZFP36L2, SVOP, PCDHGB1, UBE3B, MRPS16, CC2D1B, ENSG00000283563, MIR4531, ENSG00000130703, RPL22L1, UBE2L3, RABGGTA,
CEBPA, ENSG00000256514, SH2D3C, KRABD5, ENSG00000260927, MEGF9, LOC100996437, MAPKBP1, DICER1, NBPF11, EFCAB7, REXO4, EOLA2-DT, PHF3, RPL37A-DT, COXFA4L2, PBK, VANGL1, PMS2CL, AC005920.1, MYDGF, AC025048.1, LCK, FLOT1, ARNT,
LOC284788, GUCY1A2, ENSG00000237193, ENSG00000163156, PAK4, KEAP1, TTC8, CIDEC, TSR3, FGFR2, SETMAR, RBM15-AS1, NAPEPLD, CXorf58, CELF1, SMARCAD1-DT, P2RX1, SLMAP, METTL9, GINS2, ENSG00000250634, VTA1, RPL29, ANKLE2, PLLP,
STX2, JADE2, KLHL12, TSHZ2, LTO1, DEPDC1B, EDC3, ACYP2, EPHA2, SLC4A5, ZCCHC4, BBX, PSORS1C1, SPAG7, TSPAN10, ACAT2, HNF1A-AS1, SETDB1, H4C12, FBXO25, CNTNAP2, CEP15, FAM47E-STBD1, MDH1B, CPLX2,
FAAH, ENSG00000203804, NSL1, USP22, COQ8B, DRC3, DDX47, TLCD1, ST3GAL5, AKR1A1, NOP56, RAB28, TRGV2, TRAV6, MICB, AC068205.2, RABGAP1L, ENSG00000197670, ENSG00000255432, SLC11A2, SLC17A9, USP35, RMDN3, SELENOM, EEF1AKMT3,
ENSG00000272822, AMZ2, TMEM182, CPNE7, C19orf44, TSSC2, RNVU1-15, SH3BP2, DLX2, ORC1, DHX38, DTX4, NFKB2, ENSG00000230310, GSTZ1, USP8, EPN1, PLPP3, RBM10, SCAND3, USP27X, CENPA, ADCY6-DT, IMPA2, SOD2,
POLE2, MAPK9-DT, CCDC88B, ANO6, MYO18B, AC145285.3, IGFL4, ENO1-AS1, ENSG00000269590, AL161772.1, TNFSF13, ZNF417, AL031432.3, PMF1, RRAGA, MTMR2, BUD13-DT, SPRY1, IPO8, NEIL1, SLC17A2, SLC71A1, FAM219A, CAMTA1, SEMA3D,
USP15, H1-10, CCDC66, YWHAZ, KAT6B, CACNG7, QSER1, RN7SKP92, MANEAL, TPP1, BID, LMNTD2, AC239799.1, RALGPS1, PHLDA1, SDHAP3, RAD51-AS1, ENSG00000279840, UCK1, MIR3659HG, CPXM1, ENSG00000257252, BAIAP2-DT, FGD6, DYRK2,
ZC3H3, MADCAM1, SLF1, IFT25, C2CD5, TSFM, AC026191.1, RWDD3-DT, ZNRF2, COPS7B, APC2, ENSG00000260173, TTC33, ERGIC3, SLC25A30, ENSG00000201533, SLC4A7, GNE, ACTG1, THUMPD3, ZNF626, SERPINB1, ENSG00000237879, SLC45A4-AS1, FRAT1,
SPTY2D1, NAT9, RHOT2, APOA2, VPS33B, DNAL1, GSK3A, GSTM3, IGFLR1, HMGB3P22, NOXA1, PLEKHJ1, RTEL1, ENSG00000283263, STRN4, RNF4, AP000757.2, TFIP11, LINC02965, LOC101928565, TMTC2, ENSG00000253695, SGO1, POFUT4, LINC03064,
SEPHS1, NOM1, RPL24, HNRNPUL2, GABBR1, MIR2113HG, ACTN1-DT, THBS4, CBLL1, ANKMY2, U2SURP-AS1, NDEL1, ZNF322, LMO1, SLC25A39, CLCF1, TMED5, COXFA4L3, DCAF17, CPNE3, COLEC11, C9orf43, ENSG00000272269, CHUK, TRIAP1,
ATF4, PCF11, SNHG33, CRIPT, ENSG00000280186, ENSG00000258446, CCDC196, MTX1, MIA3, CWC15, PANK1, ENSG00000260735, TMEM234, RAN, INAFM1, SERPINA7, AC002470.1, NXPH1, SBF1, SGMS1, CACNG2, SETBP1-DT, PRXL2C, SIRPB3P, LINC01970,
TCF7L1, ENSG00000232874, LZTR1, UBAC2-AS1, MARCHF9, VARS1, WDR11-DT, MIR4492, CXCL12, HNRNPUL1, MRPL9, SYAP1, CZIB, MTG2, FMC1, TTC14, LOC101929270, ENSG00000274259, LINC01144, ENSG00000245281, ALKBH2, SPATS2L, GLI3, PLBD2, LUC7L,
TMEM222, ENSG00000203709, UTP4, BRD9P1, SH2D5, ENSG00000280046, SCAP, ENSG00000272762, MRPL4, ENSG00000259738, ZNF708, ITGA2B, WDR81, NT5M, AC016257.1, NLRP1, ENTR1, SRPRA, TMEM138, TTLL5, OTULIN, MYCL, PCSK1, TTLL4, ENSG00000237947,
EXOSC3, ENSG00000263809, VPS54, Z99572.1, EMC1, NOA1, IL15RA, EYS, AC005381.1, AC091212.1, CEP164, WDR13, MYO1C, ENSG00000257767, ENSG00000253852, ASNSD1, GNB1L, ZNF572, ZNF558, HDLBP, LOC122526780, TCHP, MTMR9LP, ENSG00000267278, AC025766.1,
SELENOW, FBXW7, LOC105373496, CFAP57, ERCC6L2, AKAP8L, WDR27, PKN2, PLSCR3, DLD, ENSG00000249240, MIR5707, KBTBD4, ENSG00000279601, SYTL3, DRG1, C19orf12, NOL12, SNX5, G6PD, DPYSL3, ENSG00000258017, TNFRSF14, MX1, C1orf21-DT,
ZCWPW1, OSTM1, ENSG00000267396, FGF21, SLC19A2, AGL, RPL23AP82, AL161668.1, GADD45GIP1, TBC1D19, ENSG00000260281, AGFG1, CEP68, MIR153-1, AFG2B, PRMT5, SCAMP4, RTBDN, CSHL1, FANCI, ENSG00000272282, ARL6IP5, TENT5B, GGH, CNOT6,
AC126763.1, FN3K, ENSG00000272617, ENSG00000257303, INTS15, ENSG00000272086, RRS1-DT, DTX1, CCDC9B, CAT, ENSG00000272556, DNAJB4, ENSG00000273155, HMMR, COL23A1, AC068724.1, CERS5, DHCR7, ENSG00000258311, MTF1, GCLC, ELP2, AC108134.2, CCDC69, DEPDC5,
ZFYVE27, UBASH3A, DGCR8, KATNBL1, MRAS, STPG1, PSPH, TNFSF4, MECR, VAMP4, TRUB2, LINC01844, MRPL24, AKT1S1, H2BC4, ENSG00000215878, PTTG1IP, RAB7A, LINC02777, ENSG00000229365, ALG10, CCR10, COPS6, P2RX5, CITED1,
RNA5SP96, DPH3, ENSG00000283528, USP40, NUTM1, SGSM2, TMEM120B, COPB1, SIK2, RNU6-927P, AC139530.1, ALG3, FBXL14, PAWRP1, TNKS2-DT, PSTK, RPRD1A, HPN, NUCLEOLIN, NKAP, LOC101929657, EXOSC4, BCL9, RPL26, ULK3,
RPS4Y1, SLC12A2, CFAP52, CBX8, SNHG19, FBXL19, NAB2, OLMALINC, AL359182.1, DPH5-DT, UTP25, SP7, DHRS12, TMEM164, OBI1, EGLN2, PHF1, TSLIG3B, DRC4, YBEY, MAPKAP1, PIGL, AC005224.1, ENSG00000234279, DR1,
MIR4727, KLF2-DT, YBX2, SRGAP2, RPP21, PHF8, LTBP4, AP001160.3, KCTD6, FAM241B, ITGAE, APOC1, RALGAPA1P1, ENSG00000250264, DRAP1, LINC01359, TFDP2, GPR160, SNORD60, ENSG00000227406, TM2D1, NQO1-DT, ENSG00000259641, C1orf210, ACSM1,
FAM193B, SYCE3, ODR4, MAP2K7, CSTA, POLR2J, PAN2, NGFR, NAA50, IKBKG, LINC02569, PDCD5, ELOVL6, SNORD49A, RNU6-1039P, ZC3H13, DCUN1D2, FBXW2, FLAD1, PLAAT5, ZSWIM9, SNX10-AS1, PGAP2, GLUD1P2, SLC4A1AP,
MYO6, AGBL2, SRFBP1, ZNF740, POLG-DT, RSAD1, HAUS8, FLVCR1, SAP30BP, ELF2, LMF2, CWC25, ZNF547, RRM2, IL23A, UBQLN1-AS1, CTTNBP2, SRPK1, WDR93, NFIX, LOC124900476, SCARNA2, PIM1, RAB11B, ENSG00000278951,
ZNF223, HTT-AS, SLC38A10, ENSG00000244619, LPAR5, TMEM52, FABP5P3, GULP1, KLC4, RAP1GAP2, ZMYND8, TWSG1-DT, NR1D2, LAMB2, SLC7A6OS, PCK2, MEN1, RRBP1, SRP9, DDX10, ZBTB43, ENSG00000165121, SMG5, ENSG00000260148, GPD1L,
UGCG, AC027796.1, CHMP4A, PPP1R7, CHSY1, DPY19L3, RAB37, OSMR, SEPSECS, EPOR, ZSCAN22, GPR6, TEX48, PDCD6, PDE2A, ALKBH1, SRA1, TWSG1, CPTP, POLR2L, ING4, AAMP, SMAD2, AC068987.2, WIPI2,
MAST2, CLDN23, ZBTB35, PLXND1, SRSF4, SEPTIN7, OSGEP, RBM22, DXO, RAB11A, PHLPP1, MFAP4, C12orf43, EFL1, AP2B1, TDRD3, SMIM2-AS1, CTCFL, GPN1, CCDC126, ANKRD54, CDKL1, AC099343.2, PCOLCE, SPEG,
WDR47, SNRPD3, POLR3A, CROCCP2, AL359710.1, UROS, CHKB, SAMD4B, TAF6, MRPS25, ENSG00000256966, ENSG00000260233, FLT3LG, CLPP, ENSG00000266929, ANKRD24, FTCD, ABT1, SMAD6, AC006213.2, CBY2, ENSG00000260493, EIF3H, SNORD95, TMEM82,
CD8A, TP53BP2, POLD4, ORMDL3, SH3YL1, PPM1M, METTL3, ENSG00000233529, FAAP20, XRN1, RPL23AP7, ENSG00000261575, PPP1R15B, ACAP3, LRAT, GPR157, DUS1L, ENSG00000271443, MAHAC, ATP7B, ZNHIT1, ENSG00000226853, NIF3L1, C8A, NUS1,
PPT1, SF3A1, CARHSP1, ENSG00000231304, TTC39C, SELENOH, TBCB, ENSG00000255073, DDX59, STUB1, EXOSC7, ENSG00000279663, AEN, CKAP2L, TTC34, TRIM67, AVL9, PMF1-BGLAP, TPBG, UNC13D, MIR130AHG, RNU12, ENSG00000280303, RNA5SP60, TRIM36,
ENSG00000271430, UROD, LINC01426, FAM76A, TLL2, GAS5, DHRS13, INTS1, USP46, CEMIP2, JPX, RNF215, RAB27A, CXCL17, TTLL1, CSNK2A1, IQCH, AC006449.2, NSD3, YTHDF1, PHETA1, RN7SKP175, SLC39A5, MKLN1, MERTK,
AZIN1, LOC124901405, PIK3CA-DT, NR1H2, SNRPD2, NCKAP1, ABHD12, ENSG00000225969, MAPK13, CHRNA4, CYP1B1-AS1, WDR37, CLDN16, STAU2-AS1, TPH2, SLCO4C1, AKAP13, PIH1D1, COASY, FTH1, XBP1, GPHRB, MINCR, CRLS1, KCNK7,
LINC02372, KLLN, QRICH1, PKN1, MEMO1, FAM167A, SLC22A23, CHKB-CPT1B, POP4, AP000692.2, KLB, RNASEK-C17orf49, SNORA50C, FHAD1, SF1, NIP7, FASTKD5, SLC66A1, AC010761.6, FAM117B, PYROXD2, ENSG00000245059, ARL17A, MRPL42, RRP12,
SGO2, ADAM17, FAM216A, ZBTB17, CHP1, ZNF143, CD226, UBL7-DT, SDC4, NSUN5, ZBTB26, NUDT4, ENSG00000231856, ZNF280C, AMPH, KLF6, FNBP1, ENSG00000264431, LEMD1-DT, GPS2, TOB1, MELK, AC119427.1, GTF2IP4, JAK3,
AC009812.1, TSKU, ANKRD53, CCT6B, HACL2, ENSG00000224467, USPL1, SCN4B, CAPRIN1, TNIP1, OTUD5, AL031665.2, SLC9A7, SPACA5, NXN, ENSG00000247735, SYNGAP1, ALDOA, SQLE, NAP1L4, GOT1, RPS6KA1, LOC124906712, YKT6, MIR4515,
ATP13A4, SDAD1, ENSG00000111671, PLEKHG5, EXOSC9, KLHL27, PDCD1, MYLK, BLOC1S5, NOG, GRB7, EDC4, GUSB, ENSG00000234350, FKBP7, PPP2R3B, ZBTB34, UBE2R2, SEC22B, ADRA1A, LOC124904917, MIR615, APLF, ENSG00000144455, HIF1AN,
PRMT1, IGBP1, SLC16A3, SLC20A1, ENSG00000198211, NAPB, MRPL19, ENSG00000282870, R3HCC1L, TNNT2, TINF2, KICS2, RNU6-559P, TUBA1A, LOC105370061, RNF130, C11orf24, ZNF891, TCF7L2, SACM1L, ENSG00000231703, LPAR6, ZNF793, MRPL13, LOC100130357,
RPS26, PTRH2, PSMC4, ZNF252P-AS1, GSDMD, AL160006.1, MCM3AP-AS1, PLA2G15, FBXO48, CLSTN1, PHF19, IGLVV-66, SMC4, ZNF641, ZNF391, NDUFV2-AS1, KRT18, RNU6-1299P, ETFRF1, GATA6-AS1, IL18R1, ENSG00000227036, TEDC1, EPM2A-DT, UFL1,
FGFR4, ANKRD36B, RAB33B-AS1, PLEKHG4, COL8A1, KMT2A, AC012073.1, AP001160.2, HSPA8, SYNJ1, QSOX2, NOL9, AC083843.2, BSCL2, CACNB4, HK2, HTR1A, MXI1, FKBP8, LOC100288637, CLIC2, ABCC3, S100PBP, ACTR6, ENSG00000258658,
RBFOX3, KPNA1, LCDR, BRAP, ENSG00000267852, UBE2F, ENSG00000236677, RBBP6, FBXL9P, MSTO1, ZNF28, COX6B1, SPRED2, HMGXB4, NPAS3, SDCBP2-AS1, EHD2, INO80B, ENSG00000223478, CHMP2B, NCBP3, OTUB2, ABCD1, UEVLD, SAMD8,
LOC105372738, RPS18, PEX14, SENP1, ATF7IP2, KEL, EEIG2, IPO13, ZSCAN16, LINC-PINT, METTL26, PPP2R5B, CA5B, USP3, HBS1L, NCOA7, SUV39H2, VWC2L, SLC6A12, CDC40, CRK, KAT8, RMRP, NARS1, REPS1,
SART1, CDIPT, SKP1, AGGF1, MIR146B, ZNF268, ENSG00000232504, MGA, ZNF207, TBC1D12, ENSG00000225640, MICOS10-DT, VPS13D, PRRG2, ADPRHL1, TOP6BL, AC084871.1, HTR7, SUGP2, MAPK8IP2, AC073896.4, PAH, SETD6, IZUMO4, SART3,
MTERF4, AL592431.2, AC097532.2, CDK3, CENPT, RAD51, MORC3, ACER2, RPS6KA4, AL136141.1, ACSL6, AC007881.3, TM7SF3, AC019254.1, AGO2, PPIL3, YIF1B, MIDN, ASPSCR1, ENSG00000266473, FBXO31, SLC71A2, CATSPER2P1, NPPB, ENSG00000253445,
RAB24, ARHGEF7, PIAS1, C19orf25, RAD9A, COPS3, SEMA4B, RO60, RHBDD1, ENSG00000281126, TRMT13, AC107884.2, SOCS3-DT, SLC2A1, BRPF3, LEO1, LOC107986277, TGFBR3, ENSG00000245768, AC113146.1, TUSC2, MIR4252, ZNF382, ENSG00000206120, ARF3,
GRHPR, H2AX, WDR86, NOD1, JKAMP, NUP155, ATP2B4, MCRIP2, ENSG00000275645, MAPK9, GGT7, CCDC163, AC244453.2, SLC12A1, C1RL, ENSG00000280734, UBE2I, ENSG00000268186, TRBV8-1, ENSG00000267280, KIAA1143, EPB42, LRMDA, OSBPL7, ENSG00000248926,
ZNF778, SLC2A9, CT66, HAS3, CDC37, LINC00850, BAZ2B, SNRPE, AC009093.2, ENSG00000213904, Z98752.4, YWHAB, RAB5A, CMTR2, SBNO1, CNEP1R1, DPY19L3-DT, AATBC, RN7SL1, PARD6A, TERF1, GCSAML, DOT1L, GMFB, NDUFV1,
ENSG00000226355, PDE4A, GPER1, AC011450.1, ENSG00000275198, PLS1, INPP5B, TRAPPC2B, ENSG00000250705, ZNF555, HSD52, PIGO-AS1, LRP3, HSCB, RALGDS, NCK1, NUBP1, ZNF419, AL359258.2, DDX50, MRPL18, H4C2, CLASRP, ZNF721, ENSG00000259354,
AC020910.5, PEG3, KMT5A, LBHD1, ENSG00000214439, UBQLN1, IBA57-DT, AC020978.4, CMTR1, SINHCAF, CCDC157, GZF1, EHHADH, ENC1, CNBP, POLR2H, AXL, ENSG00000228393, HNRNPF, ENSG00000267185, NBPF15, SLC38A1, CDK5RAP1, BCL2L11, ENSG00000259409,
RPS6KB2, GPHRA, TSC2, ENSG00000266575, NOP14, RPS28, ITGA3, NECTIN2, LAMP1, TAOK1, ALG1L1P, AP3S1, ENSG00000188223, ENSG00000261147, ENSG00000245112, TBC1D22A, ARFIP2, TEX9, AGBL3, PPP1R35, SLX4IP, POC5, KANSL1L, IL6ST, ADAM11,
CETN3, MTLN, ASAP2, ENSG00000229931, MAX, DLL4, IFT56, YPEL2, ALG10B, SMUG1, ALOXE3, PMPCB, VCL, CRIPTO, FZR1, RNU6ATAC32P, RGPD8, NEU1, AC009509.2, DZANK1, NUPR1, SAP18, UBE2B, IRF2BP1, EEF2K,
AC010319.5, CARTPT, ENOPH1, ZNF280D, ENSG00000255267, XYLB, ENSG00000237352, LINC01229, ANKRD20A3P, ZNF584, ARPC1A, PRSS16, CCT8, SMG1P5, CACUL1, ARMC6, RETREG2, RUVBL1, GNRHR2, ENSG00000124593, Z93241.1, PPM1B, DHFR2, PLEKHB2, HMGCLL1,
PPP1R1C, EMG1, XRN2, NFYC, TGFB1, AL807740.1, WDHD1, ENSG00000283299, TAP2, SGSH, CATSPERG, EFTUD2, SCAMP5, PRPF40B, RHBDD2, PEF1, CBL, BNIP3L, ZNF587B, MLX, AC254629.1, KCTD11, TMEM41A, WDR36, RNU6-599P
